# dermatan sulfate degradation (metazoa)

Organism: Mus musculus
Source: MouseCyc, ConsensusPathDB

Genes (1):
- Idua (iduronidase, alpha-L)
